Pathway: MAPK3 (ERK1) activation
Species: Rattus norvegicus
Database: Reactome, Enrichment Map gene sets
Identifier: R-RNO-110056.1
Note: members projected from human orthologs

Genes (10):
Cdk1, Il6, Il6r, Il6st, Jak1, Jak2, Map2k1, Mapk3, Ptpn11, Tyk2
